Organism: Homo sapiens
Source: Harmonizome dataset TISSUES Text-mining Tissue Protein Expression Evidence Scores
Set type: tissue
Association: protein-tissue associations from automated text-mining of biomedical literature
Measurement: association by text-mining

Genes (140):
ARHGEF1 CD34 CD38 BMI1 CD96 CLEC12A FLT3 CD33 EVPL ABL1 HOXA9 MEIS1 HOXD9 FANCC NPM1 KAT6A NUP98 HMSD PUM3 HOXB4 RUNX1 HLF C1GALT1C1 NCOA2 VENTX
SMO PGM2 SALL4 FANCA PRDM16 EVI5 KCNH2 BCR MLLT1 KAT6B SP110 MLLT10 CD44 ABCG2 TAL1 SETBP1 CBX2 STAT5A IL3 CXCL12 PTEN KDM2B ABI1 MATK FER
ABCA3 DDX3X MTOR DDX3Y CD7 PRRX1 PROM1 DOT1L CD19 C1GALT1 FANCF NOTCH1 SPI1 THY1 JAK2 ETV6 CDH2 DOK1 IL1RAP USP7 UTY HDAC9 PTH2R KITLG AHI1
CDKN2A BLM ALOX5 LMO1 LYL1 AXIN1 PICALM ZBTB16 RARA RPS6KB2 ANKRD28 NFIL3 PSMA7 AKT1 PIK3R2 HMMR STAT5B PYCR1 FNDC3A CD47 PTPA SIRT1 PRC1 INPPL1 EZH2
UGT2B17 PIK3CD TET2 GMPS HOXA5 ADGRE5 PIDD1 SALL1 MAPK1 SRF SIRT6 JUNB ITGA5 WT1 CCNA1 ERG HOXD13 SRC HLA-C MIR223 LCK H3-7 H3-3B FANCD2 H3-3A
ASXL1 DAP KLF5 TERF1 IFNA21 CDX2 DNMT3A MAPKAPK2 NOG PRTN3 RAG2 CRKL INPP5D ELANE HLA-A

Gene set: leukemic stem cell
A normal stem or progenitor cell undergoes a mutation, giving rise to an entity that is functionally defined as a leukemic stem cell. The mutated stem cells differentiate into the hematopoietic lineage carrying the defect/s or can remain as immature progenitor cells, the blast cells. (BRENDA Tissue and Enzyme Source Ontology, BTO_0004178)
